Organism: Homo sapiens
Source: Enrichr library Tabula Sapiens
Set type: marker genes of a cell type
Resource: https://tabula-sapiens-portal.ds.czbiohub.org/

Genes (100):
- FOS (Fos proto-oncogene, AP-1 transcription factor subunit)
- FAU (FAU ubiquitin like and ribosomal protein S30 fusion)
- RPS21 (ribosomal protein S21)
- RPS13 (ribosomal protein S13)
- RPLP0 (ribosomal protein lateral stalk subunit P0)
- MT-ND1 (mitochondrially encoded NADH dehydrogenase 1)
- RPL32 (ribosomal protein L32)
- FTH1 (ferritin heavy chain 1)
- UBA52 (ubiquitin A-52 residue ribosomal protein fusion product 1)
- RPS28 (ribosomal protein S28)
- CD52 (CD52 molecule)
- RPL28 (ribosomal protein L28)
- JUND (JunD proto-oncogene, AP-1 transcription factor subunit)
- MT-CO1 (mitochondrially encoded cytochrome c oxidase I)
- EEF1B2 (eukaryotic translation elongation factor 1 beta 2)
- RPS18 (ribosomal protein S18)
- JUN (Jun proto-oncogene, AP-1 transcription factor subunit)
- TMSB4X (thymosin beta 4 X-linked)
- RPL9 (ribosomal protein L9)
- RPL7A (ribosomal protein L7a)
- RPS2 (ribosomal protein S2)
- RPL6 (ribosomal protein L6)
- TMSB10 (thymosin beta 10)
- RPS3 (ribosomal protein S3)
- TPT1 (tumor protein, translationally-controlled 1)
- RPS16 (ribosomal protein S16)
- CXCR4 (C-X-C motif chemokine receptor 4)
- RPL39 (ribosomal protein L39)
- HLA-B (major histocompatibility complex, class I, B)
- RPL27 (ribosomal protein L27)
- RPL8 (ribosomal protein L8)
- RPS3A (ribosomal protein S3A)
- RPS4X (ribosomal protein S4 X-linked)
- EEF1A1 (eukaryotic translation elongation factor 1 alpha 1)
- RPS15 (ribosomal protein S15)
- RPL14 (ribosomal protein L14)
- RPL18 (ribosomal protein L18)
- HSP90AA1 (heat shock protein 90 alpha family class A member 1)
- RPLP2 (ribosomal protein lateral stalk subunit P2)
- RPS27A (ribosomal protein S27a)
- MT-ATP6 (mitochondrially encoded ATP synthase 6)
- RPSA (ribosomal protein SA)
- B2M (beta-2-microglobulin)
- MT-ND2 (mitochondrially encoded NADH dehydrogenase 2)
- RPL5 (ribosomal protein L5)
- RPS5 (ribosomal protein S5)
- RPL3 (ribosomal protein L3)
- RPS14 (ribosomal protein S14)
- MT-ND3 (mitochondrially encoded NADH dehydrogenase 3)
- RPS20 (ribosomal protein S20)
- PTMA (prothymosin alpha)
- MT-ND4 (mitochondrially encoded NADH dehydrogenase 4)
- MT-CO2 (mitochondrially encoded cytochrome c oxidase II)
- RPL13A (ribosomal protein L13a)
- FTL (ferritin light chain)
- RPL26 (ribosomal protein L26)
- RACK1 (receptor for activated C kinase 1)
- TXNIP (thioredoxin interacting protein)
- RPS24 (ribosomal protein S24)
- HLA-DRA (major histocompatibility complex, class II, DR alpha)
- RPL19 (ribosomal protein L19)
- MT-CO3 (mitochondrially encoded cytochrome c oxidase III)
- KLF2 (KLF transcription factor 2)
- RPS19 (ribosomal protein S19)
- NACA (nascent polypeptide associated complex subunit alpha)
- RPL36 (ribosomal protein L36)
- RPS26 (ribosomal protein S26)
- RPL35 (ribosomal protein L35)
- RPS8 (ribosomal protein S8)
- RPS15A (ribosomal protein S15a)
- RPL21 (ribosomal protein L21)
- RPL11 (ribosomal protein L11)
- RPS29 (ribosomal protein S29)
- RPS7 (ribosomal protein S7)
- RPL37 (ribosomal protein L37)
- RPS25 (ribosomal protein S25)
- RPS9 (ribosomal protein S9)
- CD74 (CD74 molecule)
- RPL23A (ribosomal protein L23a)
- RPS6 (ribosomal protein S6)
- RPS27 (ribosomal protein S27)
- RPL27A (ribosomal protein L27a)
- RPL35A (ribosomal protein L35a)
- RPS11 (ribosomal protein S11)
- RPL38 (ribosomal protein L38)
- RPL12 (ribosomal protein L12)
- BTG1 (BTG anti-proliferation factor 1)
- RPL34 (ribosomal protein L34)
- RPL37A (ribosomal protein L37a)
- RPL30 (ribosomal protein L30)
- RPL29 (ribosomal protein L29)
- RPLP1 (ribosomal protein lateral stalk subunit P1)
- MT-CYB (mitochondrially encoded cytochrome b)
- RPS23 (ribosomal protein S23)
- RPL15 (ribosomal protein L15)
- RPL18A (ribosomal protein L18a)
- TSC22D3 (TSC22 domain family member 3)
- RPL41 (ribosomal protein L41)
- RPL10A (ribosomal protein L10a)
- EIF1 (eukaryotic translation initiation factor 1)

Set: Lymph Node-memory B Cell
